# heart field specification

Organism: Danio rerio
Source: FishEnrichr library Phenotype GeneRIF
Set type: genes linked to the term through PubMed papers that mention both

Genes (13):
- ajuba (ajuba LIM protein)
- bmp4 (bone morphogenetic protein 4)
- ctnnb1 (catenin beta 1)
- fgf1a (fibroblast growth factor 1a)
- gata5 (GATA binding protein 5)
- gata6 (GATA binding protein 6)
- irx4a (iroquois homeobox 4a)
- isl1a (ISL LIM homeobox 1a)
- lft1 (lefty1)
- ltbp3 (latent transforming growth factor beta binding protein 3)
- nkx2-5 (NK2 homeobox 5)
- tmem88a (transmembrane protein 88 a)
- wnt8a (wingless-type MMTV integration site family, member 8a)
